# positive regulation of transcription by RNA polymerase I

Organism: Macaca mulatta
Source: Gene Ontology annotations
Aspect: biological process
Evidence codes: IBA biological aspect of ancestor; IEA electronic annotation

Any process that activates or increases the frequency, rate or extent of transcription mediated by RNA polymerase I.

Genes annotated directly (1):
- UBTF (upstream binding transcription factor): involved in, IBA

Genes annotated directly: involved in, IEA (10):
ATF4, BNC1, CARM1, EIF2AK3, ERBB2, LYAR, PHF8, RASL11A, SIRT7, WDR43

Genes annotated directly: involved in, IBA; IEA (4):
UTP15, DHX33, WDR75, HEATR1

Further genes annotated to more specific terms (10):
- DDX11 (DEAD/H-box helicase 11)
- IPPK (inositol-pentakisphosphate 2-kinase)
- MARS1 (methionyl-tRNA synthetase 1)
- MTOR (mechanistic target of rapamycin kinase)
- NOL11 (nucleolar protein 11)
- NUCLEOLIN (nucleolin multifunctional protein)
- PIH1D1 (PIH1 domain containing 1)
- PWP1 (PWP1 homolog, endonuclein)
- SMARCA4 (SWI/SNF related, matrix associated, actin dependent regulator of chromatin, subfamily a, member 4)
- SMARCB1 (SWI/SNF related, matrix associated, actin dependent regulator of chromatin, subfamily b, member 1)

Identifier: GO:0045943
Synonyms: positive regulation of transcription from Pol I promoter; positive regulation of transcription from RNA polymerase I promoter; up regulation of transcription from RNA polymerase I promoter; up-regulation of transcription from RNA polymerase I promoter; upregulation of transcription from RNA polymerase I promoter
Parent terms: is a regulation of transcription by RNA polymerase I; is a positive regulation of DNA-templated transcription
Regulates: positively regulates transcription by RNA polymerase I
Child terms with annotated genes: positive regulation of transcription of nucleolar large rRNA by RNA polymerase I (11)
